intracellular monoatomic cation homeostasis (GO:0030003)
Homo sapiens, miEAA, GO Annotations indirect mature

microRNAs (299):
hsa-miR-1-3p, hsa-miR-101-3p, hsa-miR-103a-3p, hsa-miR-1203, hsa-miR-122-3p, hsa-miR-1224-3p, hsa-miR-1227-3p, hsa-miR-1229-3p, hsa-miR-1229-5p, hsa-miR-1236-3p, hsa-miR-1247-3p, hsa-miR-1252-3p, hsa-miR-1253, hsa-miR-126-3p, hsa-miR-1260a, hsa-miR-1260b, hsa-miR-1262, hsa-miR-1272, hsa-miR-1273h-5p, hsa-miR-128-3p, hsa-miR-129-5p, hsa-miR-1292-3p, hsa-miR-1293, hsa-miR-1306-5p, hsa-miR-1321,
hsa-miR-134-3p, hsa-miR-1343-3p, hsa-miR-135a-5p, hsa-miR-135b-5p, hsa-miR-137-3p, hsa-miR-139-5p, hsa-miR-140-3p, hsa-miR-144-3p, hsa-miR-149-3p, hsa-miR-1538, hsa-miR-155-5p, hsa-miR-15b-5p, hsa-miR-16-5p, hsa-miR-1827, hsa-miR-186-5p, hsa-miR-192-5p, hsa-miR-193b-3p, hsa-miR-194-3p, hsa-miR-197-5p, hsa-miR-1976, hsa-miR-203a-3p, hsa-miR-204-3p, hsa-miR-205-5p, hsa-miR-215-5p, hsa-miR-216a-3p,
hsa-miR-218-5p, hsa-miR-221-5p, hsa-miR-23a-5p, hsa-miR-23b-5p, hsa-miR-24-3p, hsa-miR-25-3p, hsa-miR-26b-5p, hsa-miR-30b-3p, hsa-miR-30c-1-3p, hsa-miR-30c-2-3p, hsa-miR-3122, hsa-miR-3128, hsa-miR-3132, hsa-miR-3140-5p, hsa-miR-3148, hsa-miR-3163, hsa-miR-3190-3p, hsa-miR-3192-5p, hsa-miR-32-5p, hsa-miR-3202, hsa-miR-323a-5p, hsa-miR-324-5p, hsa-miR-326, hsa-miR-330-5p, hsa-miR-331-3p,
hsa-miR-335-5p, hsa-miR-33a-5p, hsa-miR-342-3p, hsa-miR-3612, hsa-miR-3614-3p, hsa-miR-363-3p, hsa-miR-363-5p, hsa-miR-3646, hsa-miR-3664-5p, hsa-miR-3667-3p, hsa-miR-367-3p, hsa-miR-3672, hsa-miR-3675-3p, hsa-miR-3681-3p, hsa-miR-3689a-3p, hsa-miR-3689b-3p, hsa-miR-3689c, hsa-miR-377-5p, hsa-miR-378a-5p, hsa-miR-3913-5p, hsa-miR-3914, hsa-miR-3922-5p, hsa-miR-410-3p, hsa-miR-4257, hsa-miR-4267,
hsa-miR-4271, hsa-miR-4279, hsa-miR-4284, hsa-miR-4287, hsa-miR-4293, hsa-miR-4314, hsa-miR-4325, hsa-miR-4426, hsa-miR-4438, hsa-miR-4476, hsa-miR-4483, hsa-miR-450a-1-3p, hsa-miR-450b-3p, hsa-miR-452-3p, hsa-miR-4522, hsa-miR-4524a-3p, hsa-miR-4537, hsa-miR-455-5p, hsa-miR-4640-5p, hsa-miR-4646-5p, hsa-miR-4647, hsa-miR-4659a-3p, hsa-miR-4659a-5p, hsa-miR-4659b-3p, hsa-miR-4659b-5p,
hsa-miR-4662b, hsa-miR-4668-5p, hsa-miR-4676-5p, hsa-miR-4685-3p, hsa-miR-4695-5p, hsa-miR-4701-3p, hsa-miR-4709-3p, hsa-miR-4713-3p, hsa-miR-4720-5p, hsa-miR-4722-3p, hsa-miR-4722-5p, hsa-miR-4725-3p, hsa-miR-4726-5p, hsa-miR-4728-5p, hsa-miR-4729, hsa-miR-4735-5p, hsa-miR-4736, hsa-miR-4739, hsa-miR-4742-3p, hsa-miR-4745-3p, hsa-miR-4756-5p, hsa-miR-4766-5p, hsa-miR-4775, hsa-miR-4779, hsa-miR-4780,
hsa-miR-4793-3p, hsa-miR-4794, hsa-miR-4799-3p, hsa-miR-484, hsa-miR-488-3p, hsa-miR-498-5p, hsa-miR-508-5p, hsa-miR-5089-5p, hsa-miR-520f-5p, hsa-miR-539-5p, hsa-miR-541-3p, hsa-miR-542-3p, hsa-miR-548a-5p, hsa-miR-548ab, hsa-miR-548ad-5p, hsa-miR-548ae-5p, hsa-miR-548ak, hsa-miR-548am-5p, hsa-miR-548ap-5p, hsa-miR-548aq-5p, hsa-miR-548ar-5p, hsa-miR-548as-5p, hsa-miR-548au-5p, hsa-miR-548ay-5p, hsa-miR-548b-5p,
hsa-miR-548bb-5p, hsa-miR-548c-5p, hsa-miR-548d-5p, hsa-miR-548h-5p, hsa-miR-548i, hsa-miR-548j-5p, hsa-miR-548n, hsa-miR-548o-5p, hsa-miR-548v, hsa-miR-548w, hsa-miR-548y, hsa-miR-5584-5p, hsa-miR-5588-5p, hsa-miR-559, hsa-miR-5689, hsa-miR-575, hsa-miR-576-3p, hsa-miR-580-3p, hsa-miR-582-5p, hsa-miR-590-3p, hsa-miR-591, hsa-miR-6077, hsa-miR-6086, hsa-miR-615-3p, hsa-miR-619-3p,
hsa-miR-619-5p, hsa-miR-622, hsa-miR-623, hsa-miR-627-3p, hsa-miR-629-3p, hsa-miR-638, hsa-miR-646, hsa-miR-650, hsa-miR-6502-3p, hsa-miR-6504-3p, hsa-miR-6506-5p, hsa-miR-6508-3p, hsa-miR-6512-3p, hsa-miR-6513-5p, hsa-miR-6515-3p, hsa-miR-654-5p, hsa-miR-660-3p, hsa-miR-661, hsa-miR-664a-5p, hsa-miR-6715b-3p, hsa-miR-6720-5p, hsa-miR-6727-3p, hsa-miR-6731-5p, hsa-miR-6736-5p, hsa-miR-6742-3p,
hsa-miR-6745, hsa-miR-6746-3p, hsa-miR-6746-5p, hsa-miR-6747-3p, hsa-miR-6748-5p, hsa-miR-6756-5p, hsa-miR-6758-3p, hsa-miR-676-5p, hsa-miR-6760-5p, hsa-miR-6766-5p, hsa-miR-6770-5p, hsa-miR-6771-3p, hsa-miR-6771-5p, hsa-miR-6776-5p, hsa-miR-6779-5p, hsa-miR-6780a-3p, hsa-miR-6780a-5p, hsa-miR-6780b-3p, hsa-miR-6780b-5p, hsa-miR-6783-3p, hsa-miR-6785-5p, hsa-miR-6788-5p, hsa-miR-6789-3p, hsa-miR-6791-3p, hsa-miR-6799-5p,
hsa-miR-6808-5p, hsa-miR-6829-3p, hsa-miR-6840-3p, hsa-miR-6849-3p, hsa-miR-6852-5p, hsa-miR-6861-5p, hsa-miR-6864-3p, hsa-miR-6869-3p, hsa-miR-6875-3p, hsa-miR-6876-5p, hsa-miR-6878-5p, hsa-miR-6881-3p, hsa-miR-6883-5p, hsa-miR-6885-3p, hsa-miR-6893-5p, hsa-miR-6895-5p, hsa-miR-7-5p, hsa-miR-7106-3p, hsa-miR-7106-5p, hsa-miR-7111-3p, hsa-miR-7113-5p, hsa-miR-7114-5p, hsa-miR-7151-3p, hsa-miR-7162-5p, hsa-miR-7515,
hsa-miR-760, hsa-miR-765, hsa-miR-766-3p, hsa-miR-766-5p, hsa-miR-769-3p, hsa-miR-7703, hsa-miR-7846-3p, hsa-miR-7849-3p, hsa-miR-7851-3p, hsa-miR-7977, hsa-miR-8073, hsa-miR-8085, hsa-miR-876-3p, hsa-miR-877-3p, hsa-miR-877-5p, hsa-miR-887-5p, hsa-miR-889-5p, hsa-miR-9-5p, hsa-miR-92a-3p, hsa-miR-92b-3p, hsa-miR-939-3p, hsa-miR-940, hsa-miR-9500, hsa-miR-98-5p
